# Hematopoietic JURKAT BTO:0000661 High coverage proteome bortezomib R3

Organism: Homo sapiens
Source: Enrichr library ProteomicsDB 2020
Set type: proteins with high abundance in a cell line or tissue by mass spectrometry
Resource: https://www.proteomicsdb.org/

Genes (1154):
TPCN1, ZBTB35, WDR45, STXBP4, DDX59, CASP2, VAT1, WDR76, RNASEH1, DHRS13, RPTOR, DAXX, BCL9, PDE3B, RNF126, PMS2, RPUSD2, PTOV1, STAMBPL1, PLCL2, KLHL11, ZNF574, TRIM27, GDAP1, KDM3A,
MLST8, ZNF511, ASRGL1, GRAMD4, ZFP36L2, PHF20L1, NFATC1, DGKZ, GTF3A, RBBP4, CCT6B, CEP44, WAC, PDE4DIP, CRTC3, CENPQ, THAP12, CCNT2, C14orf119, WDR54, THOC3, PIN1, UBIAD1, SACS, PIK3CA,
AGO3, SETMAR, PEAK1, LEF1, MED11, PI4KB, SPICE1, TTPAL, UBN1, UNC119B, SASS6, SMYD3, RAD54L2, TAF9B, ANGEL2, TRA2B, MED15, ANKRD40, TTC5, ARID1A, DHRSX, INPP4A, CEP250, SEPTIN3, RMND5A,
MUS81, POLR3H, MOSPD2, CHN1, WASF1, ERCC6, FBXW11, SPAG5, EIF3G, IRAK1, CBX6, RLIM, ZNF579, SMAD5, MAGED1, GTF2H5, HNRNPA3, ZER1, FAM120C, RREB1, FAM168A, CTU1, TRMT61A, POLDIP3, MARCHF7,
ZFAND3, KANSL2, YTHDF2, FBXO45, TTC14, TERF2IP, TMEM102, JADE3, CDC25C, SGF29, TENT2, NEK1, ASB6, PRKAB1, SYF2, SMYD2, OGFOD1, SHPRH, NUBP2, AIP, PHC1, PARG, VPS26B, CEP128, TRMT2A,
MGA, MED26, PHF6, TRIM14, ULK1, TFAP4, RAD18, MAP3K2, AEBP2, TAF5, TYW3, SIKE1, CASKIN2, DCAF7, CLNS1A, DCAF10, TAF5L, PM20D2, ZNRF2, ELF1, ARK2N, CCNB1, TTC33, HCFC2, ERCC1,
ALAS1, TDRD3, ADAT1, KNSTRN, MCM4, LYST, THAP4, NPM3, C2orf76, PUS7L, AMOTL1, FAM117B, SRSF3, RPAP2, COG1, BCL7A, QTRT1, EZH2, USP22, POT1, KAT6A, ITCH, MAP2K2, UCK1, ZNF3,
KLC4, CCDC97, KBTBD11, LIG4, MAZ, AP5S1, HIRA, CCND3, TUBGCP5, TPX2, YEATS2, ELL, FOXP4, YTHDC2, TAF12, ZMYM3, TMEM237, MTCL2, IRF2BP2, CSNK2B, TUT4, MCM8, GINS3, DCP1B, ARMC5,
STAU2, RNF5, GCFC2, HAUS2, FRMPD3, SLC35E1, PHF20, LRRC14, MPP1, GPN2, MED16, CUEDC2, ETNK1, KDM4C, CDCA7L, TAF9, MED13L, BCL11B, ERCC6L, CSPP1, CEP85, FSD1L, TMCO6, TANC1, GRSF1,
ZMYM4, RERE, FCER1G, GATA3, PNPLA2, NSMAF, CHAF1B, PPP1R11, RBM4, IFT122, SERGEF, TTF1, NXT1, IGHMBP2, TAF1C, PIBF1, FAM32A, ATF7, BAP1, INO80C, CDAN1, ZNF146, NEK4, CCNH, ALMS1,
RBM23, NUP50, RAD51C, CEP41, DCP1A, RBM14, WDR1, GPN3, ZNF24, SUPT5H, TFIP11, MYSM1, KLF16, ARID2, INCENP, MCM6, PTRH2, POGZ, FUS, PPM1H, BUD13, CENPF, TOP3A, CCNB2, DGCR8,
MAML1, KAT14, RRN3, RAD54B, NSD3, DHX36, ERCC5, YLPM1, CHAF1A, DDX41, ZC3HAV1L, CROT, C5orf24, MAFK, SNIP1, CCNT1, CRIPT, CDCA2, RNF10, MED21, WHR1, DVL3, CEP152, THOC6, MMADHC,
BRCA1, PAXIP1, KANSL1, UBE2G1, TAPT1, MND1, RB1, ACSF3, SAP130, RXRB, CLINT1, EP300, CXXC1, RAVER2, UBTD2, FIGNL1, ZNF280C, RNF167, KDM2B, EIF2AK1, HJURP, ANKRD54, DONSON, ZHX3, RAE1,
RAP1GDS1, TBC1D22B, SECISBP2, GPATCH2, DUS3L, ZKSCAN1, FLCN, HAUS6, NFX1, VPS13B, CD5, METTL3, OIP5, HNRNPH2, CENPX, RFC3, PPIH, MPHOSPH8, PHF12, LRRC58, NPAT, NIPA2, BANP, GAS2L1, DMXL2,
CDR2, BRPF1, AP4E1, DNAJA1, NAA30, WDR48, PIAS1, TCHP, TEX2, REEP4, GTF3C6, TFDP1, GLRX, MOB2, PPTC7, ING3, NCAPD3, LUC7L2, SRRM2, SAMD1, PPP1R13B, MARF1, PIKFYVE, MELK, NONO,
ALKBH3, DTL, LIG1, LATS1, DAZAP1, LIN54, CNBP, ZC3H7B, AP5B1, MKNK1, CTDNEP1, MAP4K4, OTUD5, POM121C, TRAPPC6A, ACTR6, ASF1A, RAD17, MRPS18C, SGSM3, FOXJ3, GON4L, PCNT, ASXL2, PPP3CC,
STK33, ACTR8, ANKRD28, RSAD1, GDAP2, LIN37, INO80E, LANCL1, LCK, PABPC1, SUPT7L, REST, SLFN11, DCAF5, KDM6A, TRIM41, WDR81, AMBRA1, CORO1A, RBM15B, MAEA, RALGAPA1, SEC24B, BRAF, ZMIZ1,
ARB2A, EVI5L, BTBD2, CENPU, ANKRD39, GYPC, AHDC1, CWC22, FBXO11, POC5, KIF3C, CISD3, IP6K1, CDK8, PRKCQ, FAM76A, RPP25L, TSLIG3C, NHEJ1, RUNX1, CKS2, HOOK3, ARPC3, CINP, TRNAU1AP,
WDR74, KAT7, SNW1, DUSP12, ZBTB40, SP2, RNF41, KAT8, TBCE, HAGH, GRAP2, TENT4B, BLM, ABL1, NRBF2, SRPK2, TATDN3, NFXL1, PPP1R35, ARL2BP, GNE, VEZF1, EIF3I, UCKL1, BRCA2,
BRMS1, GRK3, ANKRD17, FOXP1, YTHDF3, EIF4A3, ECT2, SIRAL2, TMEM131, CDCA7, LIN9, THAP11, RBFA, FECH, STARD3, AFF4, VAV3, AZI2, CNOT4, RTF1, ECI2, ALG13, RGL2, MED25, MED13,
ADISSP, TSC1, RAD51, FBXO38, ASPM, PRDM10, GSE1, ATAD5, MAX, MTR, CHD3, PSMA2, GTF2IRD1, PMS2P11, USP1, SLBP, STYX, PSMB6, BPTF, PHF10, SS18L2, HDAC1, RNF220, PFAS, HMG20B,
ARID5B, SNRPC, XRCC3, ESCO2, APBA2, PJA2, TRIT1, PBX2, TYMS, ZCCHC10, LEO1, ZFAND5, BUB3, CCT8, NUDT8, USP11, VLDLR, NKIRAS2, RBM3, MED27, ACD, PFKFB3, SSU72, TMEM161A, DYRK1A,
TXNDC9, ARHGDIB, HNRNPD, SRSF7, KLHDC2, NOCT, BTN2A1, CDC25B, CEP290, ZHX1, PCGF6, CCP110, ATP12A, BICD1, PSMC3IP, CRCP, CARD10, TRIM11, MID1IP1, PATZ1, SP1, RPL26L1, AKAP9, RLIG1, UPRT,
SRSF8, TNRC6A, OSGEP, MAP1A, PAK2, NFATC3, FAAP100, TSEN2, MYO7B, SH2D1A, DNAAF10, SPC24, SERBP1, RNF168, SF3A3, ZMYND11, LONP2, ATXN2L, PRPF18, MAP4K5, UBE2V2, PRR12, CBLB, POLR1D, RBL1,
STRAP, KCTD5, MOCS2, TARBP1, KATNA1, PUM1, NKAP, DTNBP1, SNRNP40, HDDC2, PRKCA, SRRT, LARP6, ZC3H3, CARHSP1, PPP6R1, EXOSC3, ATP1A3, ZNF217, RICTOR, DHPS, POLE2, UNC13B, EVI5, MNT,
CD3E, GZF1, PMS1, CMPK2, GAMT, ZNF773, PDK2, MED9, MTNAP1, PHRF1, MBD4, MATR3, BMP2K, TAF6L, TRUB1, SMG5, PAFAH2, CHD8, HELB, CDC20, KDM1B, RAB28, RPS5, SENP3, TBX3,
MIER3, PDSS1, ALKBH5, DROSHA, CEP57, RNF181, ARID4B, LIAS, ENOSF1, XPA, ABL2, BRD1, DGKH, BMI1, TRPC4AP, DCAF16, FBXO21, TBP, CSNK2A1, PARP16, ORC1, GATAD2B, PAPOLG, NANP, MANSC1,
U2SURP, FBL, MED4, SHKBP1, KIF20A, TTC9C, PRMT7, NFYB, CSNK2A2, MYC, KHDRBS1, RAD51AP1, POMP, AFG2B, N4BP2, RB1CC1, TCEAL1, CTDSPL2, DUSP11, CHD6, FANCA, REPIN1, CD2, CD3D, DCTN4,
CEP76, MCM2, CASC3, UQCC6, KIF20B, EPC1, ACBD7, KLHL22, SCAP, MTMR3, TBC1D7, INO80, ERICH1, THEMIS, PGS1, HRAS, CIZ1, ZMYM1, GPS2, MAD2L2, CEP112, BARD1, NIN, RNF114, PNMA1,
TAF8, EAPP, CEP78, BNIP3L, ADAT2, ZNF451, UNK, CHEK1, UHRF1, RECQL5, PLEKHA1, SBNO1, INTS9, SCRN3, PRPF19, FBXO28, LRP8, SKP2, DHX8, SHQ1, RUFY3, EXOSC4, PLCG1, KIF7, CCNL2,
GCAT, CDK6, IRF2BP1, NARF, FAM111A, ZNF346, SF3B5, NR2C2, PLEKHA7, ZBTB10, CHURC1, PTPRE, ZNF316, USP37, CCT4, BRD7, WDR73, FBXW9, BUB1, CEP55, LYSMD1, SSH2, NOL8, DNAL1, MCM7,
ARNT, SUZ12, CCT6A, ARFRP1, CBX4, NAF1, MED29, PEX5, PIAS4, UBE2J2, MAPT, RCCD1, RNF123, FOXJ2, PPP1CB, CDCA5, UBN2, RSBN1L, TAF3, ZBTB33, RAI1, TUBGCP6, CIT, SUMO2, ZNF460,
NSUN6, COMMD1, GTSE1, MCRS1, HAUS5, CTIF, CLK3, AP3M2, TTC28, ALKBH1, SLC25A29, TARBP2, SIK3, MSL1, PLEKHG4, ANKRD10, USP13, ADA, NCOA4, TYSND1, BRIP1, TICRR, ZAP70, TRAF6, HCFC1,
RC3H1, TCF12, NABP2, RFX7, C12orf57, TFPT, TBPL1, MAP3K1, BLTP3B, POLR3E, RPA2, NDUFS6, NEDD4, RBM5, ATF2, BRD9, DECR2, RBM33, PPP2R1B, FLI1, NTAN1, MFSD6, NDEL1, KLHDC4, TCF3,
KIF18A, TAF4, SATB1, RNF2, NFAT5, TEPSIN, TBL1XR1, TNRC6B, ZNF740, RBM4B, DYNC2I2, RAC2, ANKRD50, OGFOD2, CBFA2T2, B3GALT6, SMC5, CCDC77, USP3, CEP192, ITGB1BP1, RNF138, DDX6, ETS1, ZFAND2B,
TAF6, EMB, NKTR, POLG, ANAPC7, ESD, PAN3, CLSPN, PYROXD1, ZNF428, ZNHIT6, TEX30, VGLL4, BAD, NISCH, GGNBP2, SCML2, CCDC88C, BCAS2, MOV10, DVL2, UBR3, GSK3B, DNAJA2, ZBTB1,
NAP1L5, CBX8, PCGF5, HLTF, ARHGAP39, AMZ2, TOPBP1, LARP4, KIF22, DHX30, GNG2, ARMC7, LRRC42, HECA, NTAQ1, MPLKIP, ID1, CDC42SE2, MSI2, WWOX, PGM2, LRIF1, HLCS, ZNF148, SIRT6,
NSD2, LIMK2, SREBF2, TM7SF3, YRDC, EMSY, PEX1, ZCCHC4, STMN3, MCM10, ARHGAP11A, TAF10, SEPSECS, MIS18A, IVNS1ABP, SAC3D1, MAPRE1, KCTD10, CDC45, DUT, ARID4A, HMBOX1, POLR2I, FBXL15, HNRNPM,
SPEN, RFK, SENP2, CHD9, RPS27A, CHD1, CCDC12, ESPL1, MYBL2, MIS18BP1, MBTD1, SPIN1, ANKS1A, FKBPL, ADARB1, ADNP2, PHF21A, RCC1, PLXNA2, KANSL3, DDX39A, RPS2, NCOR1, STMN2, RSPRY1,
WDR47, ZNF592, MED7, FAM169A, STARD13, RASSF7, RTCB, TADA1, KIF15, MT2A, TRIM65, SIK2, SF1, R3HDM1, GPBP1, GABARAP, METTL5, ARHGEF6, SMG6, CENPS, CXCR4, NR2C2AP, SMYD4, HDAC4, RPAIN,
TRAF4, SF3B1, ZMIZ2, UBE2S, INO80B, ZNRF1, ARHGAP19, SAP30L, PUS3, PIAS2, BCOR, KDM4A, SCOC, ALG9, CUX1, PEX13, FSD1, TCP1, FASTKD3, CDCA3, LSM14A, DTWD1, SMAD1, CDC7, DESI2,
PEX16, VHL, CASP10, STK17A, DOHH, PBK, KIF18B, VPS25, EPC2, SCD5, FAM133B, WDR70, ITGB8, CKAP2, KBTBD4, RBMX, KATNB1, FOXO3, KIDINS220, EXO1, BCLAF1, RAP1GAP, NFRKB, POLR1H, HMGB2,
XYLB, HDAC7, SENP6, SDF2L1, STIM2, DSN1, ESYT2, TMEM223, DHX35, ITGA4, ISY1, BRD2, WRN, RFWD3, DHX34, FAIM, DCAF8, USP34, ARRB2, TSEN54, MACO1, CLASP2, GINS2, DDHD2, FBXL8,
YPEL5, PLA2G15, XRCC1, WDR89, GPATCH1, NCOA6, TNRC6C, SETD2, POGK, SUPT3H, MED19, MMS22L, U2AF2, C19orf47, EP400, TP53BP2, PAPSS1, PEX6, ZFP91, RFX1, ANKMY2, GMNN, UBOX5, ATAD2B, TYW1,
RING1, ANKRD16, IFT140, ZNF644, JPH1, TOP3B, E2F3, CWC25, R3HCC1, SEPTIN6, SF3A1, CBX2, WAPL, WDR20, CABIN1, CDK5RAP2, RANBP6, C1orf52, POLR2K, MTMR6, PPFIA3, NSMCE2, CADPS, SMG7, TTC21B,
CHTF18, PSMB7, ITFG2, SNRNP70, AGGF1, WDR62, ERH, KCTD9, KIF11, SKA1, POLA2, FRA10AC1, ATG13, ZBTB2, ANKRD52, HOMER1, DHX40, EDC3, MRGBP, BUD31, RFXAP, ELF2, TRMT13, DTWD2, PSMD4,
FIRRM, ETV3, ZEB1, COPS7B
